Organism: Drosophila melanogaster
Source: Alliance of Genome Resources curated wild-type expression

Genes expressed here (11):
- abd-A (abdominal A): (embryonic stage, immunohistochemistry) PMID:12223408
- eve (even skipped): (embryonic stage 11, immunohistochemistry) PMID:12163411; (embryonic stage 12, immunohistochemistry) PMID:12163411
- fend (forked end): (embryonic stage 14, RNA in situ) PMID:11984842; (embryonic stage 15, RNA in situ) PMID:11984842; 3 more
- Ih (I[[h]] channel): (embryonic stage 16, immunohistochemistry) PMID:16284119
- Mef2 (Myocyte enhancer factor 2): (embryonic stage 15, immunohistochemistry) PMID:7729689
- mthl5 (methuselah-like 5): (embryonic stage 15, RNA in situ) PMID:26994946; (embryonic stage 14, RNA in situ) PMID:26994946; 1 more
- NetB (Netrin-B): (embryonic stage 16, RNA in situ) PMID:26840059
- svp (seven up): (embryonic stage 12, in situ reporter) PMID:11404079; (embryonic stage 14, in situ reporter) PMID:11404079; 2 more
- tin (tinman): (embryonic stage 16, immunohistochemistry) PMID:10224263
- wg (wingless): (embryonic stage 16, immunohistochemistry) PMID:16284119
- Wnt4 (Wnt oncogene analog 4): (embryonic stage 14, RNA in situ) PMID:26994311; (embryonic stage 16, RNA in situ) PMID:26994311; 2 more

Further genes annotated to more specific terms (1):
twi

Structure: embryonic heart cardioblast
Cardioblast which is a precursor of embryonic/larval heart cardial cell in the posterior dorsal vessel. During stage 14, these cells increase in size and elongate in the transverse axis to adopt a columnar shape.
Identifier: FBbt:00007322
Parent terms: is a embryonic cardioblast
Child terms with annotated genes: embryonic heart ostial cardioblast (4)
